GI-1
Homo sapiens, Harmonizome dataset GDSC Cell Line Gene Expression Profiles

A immortal human brain-derived cell line cell that has the characteristics: Human glioma separated from gliosarcoma. (Cell Line Ontology, CLO_0050634)

Set type: cell line
Association: gene-cell line associations by differential expression of gene across cell lines
Measurement: gene expression by microarray

High expression (173):
SNUPN, TUBGCP4, PIGK, JUN, PODNL1, PTK7, CRABP2, PDLIM2, TBX4, KDELR2, EMILIN1, BRD9, NT5DC2, PDZD7, MYH15, HSPB6, GNL1, SCARA3, MEIS2, ADCY8, PLD3, MYBPH, STAB1, WNT10B, COPA,
AP3M2, ATP2B4, ZNRF4, ZNF428, ZZZ3, DPT, OR11A1, COL3A1, SERF2, AMT, HECW1, VPS39, UTS2, CAMK2A, KRT76, GUCY1A2, ARMC7, ZFHX4, NOVA2, HOXA2, PSPN, OLFML3, MAN2C1, CSDC2, PCOLCE,
CRYGB, SORBS3, NEFL, OR2J3, TTC23, BAD, GPR161, VKORC1, MOSPD3, NISCH, SPEG, CEP164, ASIC1, TEX11, FKBP10, LRRC17, PTOV1, ADGRA2, DNM1, GGTLC2, TP53BP1, MATN2, IPO9, PMM1, HSPB7,
COL6A2, PTPN9, KCTD2, SLC4A3, GIP, PTN, INTS9, ZPBP, RGSL1, DLG4, TUBG2, FHIP2B, CNTNAP1, ATP1B4, PLCXD1, TNKS, DECR2, MXRA5, TWIST1, PSD3, FN3KRP, PRDM12, THAP3, CACNA1S, POLR2J,
TCP11, PAF1, HGF, PYGM, SUPT6H, EXOC3, BAALC, PPFIA4, SAMD14, MRC2, COLEC12, AMHR2, ZNF506, MIER2, CBLB, NPFFR1, VASH1, BNC2, TMEM80, FASTK, P3H1, PLPPR2, TRIM45, COMMD4, FBXO22,
ACTR1A, PPP1R3C, CD160, CDK5, APTX, SLC12A8, IP6K1, TMED1, SERPINH1, BMP1, KIF25, CHRM4, EFNB3, SLCO1C1, PDCD1, CUL7, ABCB8, RARRES2, ADORA1, NETO2, BGN, PAGE1, PLPP3, B4GALT2, GLI3,
COL1A1, HOXB3, KCNK13, ZKSCAN7, HHIPL2, CEP170, SGSM3, SMCP, RBM23, POLB, GANAB, KCNAB3, ZNF484, MRAS, SLC8A1, FADS2, HCRTR1, ARHGAP28, GNB2, CBY1, BZW2, PRDM11, SETD5

Low expression (100):
SESN1, SDHAF3, FXN, CYBB, PRMT3, KLK13, BMP8B, ZBTB25, DKFZP586I1420, MACO1, ZNF267, KDM3A, H2BC9, POLR3E, AGTPBP1, EEA1, ITPK1, HSPA4L, POLI, MAOA, RAB21, PGPEP1, SIK1, SRSF8, EIF3K,
SLC29A3, TPD52, PSMD6, PTPN4, PDHX, SEMA3F, CEACAM6, FUT3, QRSL1, PIGA, CIAO1, GATC, EEF1E1, SPAG1, CYLC1, NEURL1, ACAD8, THOC7, AP1G1, SQOR, RANBP2, SSB, LAX1, PDCD6, MOB4,
TMC6, ABCD3, AFG2B, NFATC1, GLUD2, ATG3, PMP2, LOC642236, ATP13A3, MTM1, DSC3, TRMT13, NFKB1, STK17B, SLC12A7, BNIP2, CLPX, TIMM50, OLA1, CTR9, MCTP1, ZNF195, NAA15, SRD5A3, ELK4,
EIF5, BIRC3, CYP27B1, SIGLEC15, MT1M, PDCD10, PCNX1, SERBP1, GTF2B, MAP3K9, VASP, LPAR6, LRRC8D, AIMP1, RPAIN, GRPEL1, RAB36, GAR1, IMPG2, AMD1, NEBL, HSPA9, FMR1, RASA2, TRIB1
